microRNA set: negative regulation of pathway-restricted SMAD protein phosphorylation (GO:0060394)
Species: Rattus norvegicus
Database: miEAA, GO Annotations indirect mature

microRNAs (3):
rno-miR-208a-3p, rno-miR-21-5p, rno-miR-27a-5p
